Phenotype: polar body defective early emb
Species: Caenorhabditis elegans
Database: WormBase phenotype annotations
Description: Polar bodies are abnormal in the inviable one- to four-cell embryo.
Identifier: WBPhenotype:0001147
Parent terms: is a early embryonic lethal
Child terms with annotated genes: polar body extrusion defective early emb (52); polar body number size early emb (19)

Genes whose perturbation gives this phenotype (31):
- lin-5 (Spindle apparatus protein lin-5): (RNAi) WBPaper00005599
- cdk-1 (Cyclin-dependent kinase 1): (RNAi) WBPaper00005599
- K07C11.11 (ncRNA): (RNAi) WBPaper00005599
- ptr-2 (SSD domain-containing protein): (RNAi) WBPaper00005599
- klp-16 (Kinesin motor domain-containing protein): (RNAi) WBPaper00005599
- mei-1 (Meiotic spindle formation protein mei-1): (RNAi) WBPaper00005599
- air-2 (Aurora/IPL1-related protein kinase 2): (RNAi) WBPaper00003320
- mesp-1 (MEiotic SPindle): (RNAi) WBPaper00005599
- rga-3 (Rho-GAP domain-containing protein): (RNAi) WBPaper00005599
- klp-18 (Kinesin motor domain-containing protein): (RNAi) WBPaper00005599
- puf-3 (PUM-HD domain-containing protein): (RNAi) WBPaper00005599
- cyb-2.1 (G2/mitotic-specific cyclin-B): (RNAi) WBPaper00005599
- mtr-4 (mRNA transport homolog 4): (RNAi) WBPaper00005599
- mlc-4 (Myosin regulatory light chain): (RNAi) WBPaper00003624
- skr-1 (Skp1-related protein): (RNAi) WBPaper00005129
- cyb-2.2 (Cyclin N-terminal domain-containing protein): (RNAi) WBPaper00005599
- air-1 (Aurora kinase): (RNAi) WBPaper00005599
- rab-6.1 (Ras-related protein rab-6.1): (RNAi) WBPaper00041559
- vrk-1 (Serine/threonine-protein kinase VRK1): (RNAi) WBPaper00005599
- aspm-1 (Calponin-homology (CH) domain-containing protein): (RNAi) WBPaper00005599
- taf-5 (Transcription initiation factor TFIID subunit 5): (RNAi) WBPaper00005599
- tbg-1 (Tubulin gamma chain): (RNAi) WBPaper00005599
- mel-28 (Protein mel-28): (RNAi) WBPaper00005599
- ruvb-2 (RuvB-like 2): (RNAi) WBPaper00005599
- F33D11.10 (RNA helicase): (RNAi) WBPaper00005599
- cyb-3 (G2/mitotic-specific cyclin-B3): (RNAi) WBPaper00005599
- skr-2 (Skp1-related protein): (RNAi) WBPaper00005129
- cks-1 (Cyclin-dependent kinases regulatory subunit): (RNAi) WBPaper00004803
- cyb-1 (G2/mitotic-specific cyclin-B1): (RNAi) WBPaper00005599
- ruvb-1 (RuvB-like 1): (RNAi) WBPaper00005599
- cyp-31A2 (CYtochrome P450 family): (RNAi) WBPaper00005599; (RNAi) WBPaper00033072

Further genes annotated to more specific terms (58):
- syx-4 (Putative syntaxin-4)
- sart-3 (Spliceosome associated factor 3, U4/U6 recycling protein)
- mix-1 (Mitotic chromosome and X-chromosome-associated protein mix-1)
- prp-38 (Pre-mRNA-splicing factor 38)
- gsp-2 (Serine/threonine-protein phosphatase PP1-beta)
- bir-1 (Chromosomal passenger complex protein bir-1)
- kel-8 (BACK domain-containing protein;BTB domain-containing protein;Kelch-like protein 8)
- K06A5.2 (DUF389 domain membrane protein)
- mei-2 (Meiotic spindle formation protein 2)
- cpg-1 (Chondroitin proteoglycan 1)
- erh-2 (Enhancer of rudimentary homolog 2)
- dhc-1 (Dynein heavy chain, cytoplasmic)
- eftu-2 (Tr-type G domain-containing protein)
- rpb-3 (DNA-directed RNA polymerase RpoA/D/Rpb3-type domain-containing protein)
- klc-1 (Kinesin light chain)
- emb-30 (Abnormal embryogenesis protein 30)
- icp-1 (Inner centromere protein ARK-binding domain-containing protein)
- cdc-14 (Tyrosine-protein phosphatase cdc-14)
- fasn-1 (Fatty acid synthase)
- paa-1 (putative serine/threonine-protein phosphatase PP2A regulatory subunit)
- pes-7 (Calponin-homology (CH) domain-containing protein)
- sep-1 (Separin homolog sep-1)
- apc-11 (Anaphase-promoting complex subunit 11)
- rpn-9 (26S proteasome non-ATPase regulatory subunit 13)
- dpy-28 (Condensin complex subunit 1)
- cdc-25.1 (M-phase inducer phosphatase cdc-25.1)
- gna-2 (glucosamine-phosphate N-acetyltransferase)
- rack-1 (Small ribosomal subunit protein RACK1)
- npl-4.2 (Nuclear protein localization protein 4 homolog 2)
- chs-1 (Chitin synthase chs-1)
- klc-2 (Kinesin light chain)
- T04A8.7 (1,4-alpha-glucan branching enzyme)
- ppfr-1 (Serine/threonine-protein phosphatase 4 regulatory subunit 1)
- C36B1.14 (Cysteine-rich PDZ-binding protein)
- zen-4 (Kinesin-like protein)
- spd-5 (Spindle-defective protein 5)
- let-92 (Serine/threonine-protein phosphatase 2A catalytic subunit)
- unc-116 (Kinesin heavy chain)
- ani-1 (Anillin-like protein 1)
- npl-4.1 (Nuclear protein localization protein 4 homolog 1)
- dpy-26 (Condensin complex subunit dpy-26)
- cTel54X.2 (F-box domain-containing protein)
- npr-30 (G-protein coupled receptors family 1 profile domain-containing protein)
- C17G10.13 (THAP-type domain-containing protein)
- gfat-2 (glutamine--fructose-6-phosphate transaminase (isomerizing))
- cpg-2 (Chondroitin proteoglycan-2)
- unc-45 (UNC-45/Cro1/She4 central domain-containing protein)
- pri-2 (DNA primase large subunit)
- rbx-1 (RING-box protein 1)
- kca-1 (Kinesin Cargo Adaptor)
- cmd-1 (Calmodulin;EF-hand domain-containing protein)
- ddx-23 (putative ATP-dependent RNA helicase DDX23)
- pbs-2 (Proteasome subunit beta)
- F32H2.6 (Beta-ketoacyl synthase-like N-terminal domain-containing protein)
- pcn-1 (Proliferating cell nuclear antigen)
- fbxa-6 (F-box domain-containing protein)
- capg-1 (Condensin complex subunit capg-1)
- M03D4.4 (C2H2-type domain-containing protein)
